Organism: Homo sapiens
Source: ChIP-Atlas target genes
Method: ChIP-seq peaks within 5 kb of the transcription start site, averaged over public experiments; at most 1,000 genes are listed

Genes ranked by mean peak score (74):
- MTRNR2L1 (MT-RNR2 like 1 (pseudogene))
- MTRNR2L2 (MT-RNR2 like 2 (pseudogene))
- MSH3 (mutS homolog 3)
- DHFR (dihydrofolate reductase)
- MTRNR2L8 (MT-RNR2 like 8 (pseudogene))
- DUX4 (double homeobox 4)
- SPAAR (small regulatory polypeptide of amino acid response)
- FRG2 (FSHD region gene 2)
- MAMDC2 (MAM domain containing 2)
- NPDC1 (neural proliferation, differentiation and control 1)
- ENTPD2 (ectonucleoside triphosphate diphosphohydrolase 2)
- C1orf198 (chromosome 1 open reading frame 198)
- OPRL1 (opioid related nociceptin receptor 1)
- LKAAEAR1 (LKAAEAR motif containing 1)
- GTPBP6 (GTP binding protein 6)
- FAM163B (family with sequence similarity 163 member B)
- WDR74 (WD repeat domain 74)
- CEP295NL (CEP295 N-terminal like)
- RGPD2 (RANBP2 like and GRIP domain containing 2)
- RGPD1 (RANBP2 like and GRIP domain containing 1)
- JUNB (JunB proto-oncogene, AP-1 transcription factor subunit)
- STX10 (syntaxin 10)
- IER2 (immediate early response 2)
- LINGO1 (leucine rich repeat and Ig domain containing 1)
- CDH1 (cadherin 1)
- MET (MET proto-oncogene, receptor tyrosine kinase)
- VEGFA (vascular endothelial growth factor A)
- STAT3 (signal transducer and activator of transcription 3)
- PTGS2 (prostaglandin-endoperoxide synthase 2)
- FOXC1 (forkhead box C1)
- CD44 (CD44 molecule (IN blood group))
- CD274 (CD274 molecule)
- HRAS (HRas proto-oncogene, GTPase)
- KRAS (KRas proto-oncogene, GTPase)
- AGO2 (argonaute RISC catalytic component 2)
- EYA2 (EYA transcriptional coactivator and phosphatase 2)
- EPHA2 (EPH receptor A2)
- NOTCH1 (notch receptor 1)
- GBP1 (guanylate binding protein 1)
- EGR1 (early growth response 1)
- MUC5AC (mucin 5AC, oligomeric mucus/gel-forming)
- POMC (proopiomelanocortin)
- EREG (epiregulin)
- CCND1 (cyclin D1)
- AXL (AXL receptor tyrosine kinase)
- IGF1R (insulin like growth factor 1 receptor)
- CXCL8 (C-X-C motif chemokine ligand 8)
- ABCB1 (ATP binding cassette subfamily B member 1)
- PKM (pyruvate kinase M1/2)
- MUC5B (mucin 5B, oligomeric mucus/gel-forming)
- ZBTB33 (zinc finger and BTB domain containing 33)
- COPS6 (COP9 signalosome subunit 6)
- CDH5 (cadherin 5)
- CCNB1 (cyclin B1)
- NRP1 (neuropilin 1)
- RUNX2 (RUNX family transcription factor 2)
- PFKP (phosphofructokinase, platelet)
- LOX (lysyl oxidase)
- BCL2L11 (BCL2 like 11)
- MYC (MYC proto-oncogene, bHLH transcription factor)
- HGF (hepatocyte growth factor)
- SERPINE1 (serpin family E member 1)
- MMP13 (matrix metallopeptidase 13)
- MMP7 (matrix metallopeptidase 7)
- JAG1 (jagged canonical Notch ligand 1)
- HK1 (hexokinase 1)
- HIF1A (hypoxia inducible factor 1 subunit alpha)
- FOS (Fos proto-oncogene, AP-1 transcription factor subunit)
- ELF3 (E74 like ETS transcription factor 3)
- DEPTOR (DEP domain containing MTOR interacting protein)
- CXCL5 (C-X-C motif chemokine ligand 5)
- CSF2 (colony stimulating factor 2)
- POPDC1 (popeye domain cAMP effector 1)
- APOBEC3B (apolipoprotein B mRNA editing enzyme catalytic subunit 3B)

Factor: EGFR (epidermal growth factor receptor)
